# BU99006

Organism: Homo sapiens
Source: Probes & Drugs

Targets (23):
- ADRA2A (adrenoceptor alpha 2A): biochemical pActivity 4.79
- ADRA2B (adrenoceptor alpha 2B): biochemical pActivity 4.79
- ADRA2C (adrenoceptor alpha 2C): biochemical pActivity 4.79
- ALDH1A1 (aldehyde dehydrogenase 1 family member A1): biochemical pActivity 4.4
- BCL2A1 (BCL2 related protein A1): biochemical pActivity 5.21
- CHRM1 (cholinergic receptor muscarinic 1): biochemical pActivity 5.4
- CYP1A2 (cytochrome P450 family 1 subfamily A member 2): biochemical pActivity 5.2
- CYP2D6 (cytochrome P450 family 2 subfamily D member 6 (gene/pseudogene)): biochemical pActivity 4.4
- CYP3A4 (cytochrome P450 family 3 subfamily A member 4): biochemical pActivity 4.9
- FBXO3 (F-box protein 3): biochemical pActivity 4.5
- FTO (FTO alpha-ketoglutarate dependent dioxygenase): biochemical pActivity 5.79
- HSD17B10 (hydroxysteroid 17-beta dehydrogenase 10): biochemical pActivity 5.5
- KMT2A (lysine methyltransferase 2A): biochemical pActivity 4.45
- MAPK1 (mitogen-activated protein kinase 1): biochemical pActivity 4.7
- MAPT (microtubule associated protein tau): biochemical pActivity 5.22
- NFO: biochemical pActivity 4.55
- NISCH (nischarin): biochemical pActivity 5.09
- POLB (DNA polymerase beta): biochemical pActivity 4.65
- PTPN11 (protein tyrosine phosphatase non-receptor type 11): biochemical pActivity 4.85
- TGR: biochemical pActivity 4.1
- TSHR (thyroid stimulating hormone receptor): biochemical pActivity 5.3
- UBE2N (ubiquitin conjugating enzyme E2 N): biochemical pActivity 5.28
- USP2 (ubiquitin specific peptidase 2): biochemical pActivity 4.78
